Organism: Xenopus tropicalis
Source: Alliance of Genome Resources disease annotations
Evidence codes: IEA electronic annotation

Associated genes (1):
- mrps16 (mitochondrial ribosomal protein S16): implicated via orthology, IEA based on MRPS16 (Hsa)

Disease: combined oxidative phosphorylation deficiency 2
A combined oxidative phosphorylation deficiency that has material basis in homozygous or compound heterozygous mutation in the MRPS16 gene on chromosome 10q22.2.
Identifier: DOID:0111483
Synonyms: agenesis of corpus callosum with dysmorphism and fatal lactic acidosis; COMBINED OXIDATIVE PHOSPHORYLATION DEFECT TYPE 2; COXPD2; MRPS16-RELATED CONDITION
Parent terms: is a autosomal recessive disease; is a combined oxidative phosphorylation deficiency; is a lactic acidosis; is a Agenesis of Corpus Callosum; is a Craniofacial Abnormalities
